Factor: GATA1 (GATA binding protein 1) (part 2 of 7)
Species: Homo sapiens
Database: GTRD 20.06
Method: at least one ChIP-seq meta-cluster of the factor in the promoter, -1000 to +100 bp from the transcription start site

Bound genes, continued:
IFI35 SNAPC3 RPS27L BBIP1 VAV3-AS1 U47924.1 GPD2 ENSG00000214759 CCDC191 LOC105375743 ADRA1D MARCHF3 PHF21A JMJD7-PLA2G4B ENSG00000257433 NRP2 RBIS ENSG00000215838 TGFBI ENSG00000271611 USP19 IFT22 AC026786.2 ENSG00000279641 ATL2
TMEM253 CALD1 MTCH2 FBXL9P IYD ENSG00000261094 ENSG00000280987 RNF19B KIF18A CTBP1 C1QTNF6 PROSER2-AS1 DLST CDC42BPA SLFN13 DDX23 PRSS8 ITPKB ELL3 PPP1R21 AC006557.3 NOSTRIN LINC01013 ENSG00000280440 RHBDD2
APOA2 RN7SKP238 MARF1 TAF5 MIR30B LAMP3 GPX6 ZNF57 RNA5SP21 PRKAG2 GDF2 PIGA IPO4 FOXK2 PTCSC3 HSPB9 SIRPB3P PRRC2C EOLA1 NECAP1 C5AR1 SPATS1 ERI1 IGDCC4 CCNT1
LPCAT4 CFAP65 RNA5SP290 COL6A4P1 NAP1L5 RNVU1-23 RNU6-620P ENSG00000279179 SLC23A1 ARPC4-TTLL3 CLCNKB DORIP1 PIK3R4 ZFAND1 GTF3C6 PRAF2 SERPINI1 ZZZ3 ENSG00000235790 ENSG00000228404 TMEM168 MAP3K10 APBB3 GAD1 ATXN3
COG5 LHFPL1 RN7SL744P FNTB AC078846.1 MIR6821 ATP13A2 ENSG00000259848 TRIM32 EOLA2 ZBTB1 TMEM9 ILRUN MTMR2 MEI1 ZNF428 THOC2 ENSG00000228782 ENOX2 RRAGC-DT RPRD1B CFAP298-TCP10L IRF5 ASAP2 ELAVL2
LOC124900524 KIF14 PEMT UBE2A STON1 ENSG00000276087 OXSM PTPN23 VPS37D ENSG00000282682 ENSG00000237436 RN7SL35P DCUN1D5 FFAR2 FOXN3-AS1 ZNF217 MEIG1 MIR1273C SNORA54 CLCN4 SLC38A12 RNU1-19P PRSS1 ENSG00000257954 PHPT1
MAFG LINC01775 MAP4K1 SSBP3 DCTN4 PTTG3P RINT1 ENSG00000248925 IGLV6-57 AOX1 MED13L DNASE1L1 LINC03014 PSME4 FLT1 TDH ORC4 RSAD1 CTSH ENSG00000226912 DCTN3 KIAA1143 ZNF184 HCFC1 RNA5SP239
SH3KBP1 AC233309.1 ENSG00000255730 KLHL25P1 CA13 PAPSS2 NINJ2-AS1 PRDM16-DT RASSF7 HSPA1A DNAJC8 STX8 C11orf71 ZNF14 BAD ADORA3 AC011498.1 PABPN1 DEFB122 CATSPERG RNU6-739P COX5B LINC03007 RN7SKP35 CHCT1
SLC4A9 ACSL1 SNORD26 AP001372.3 CFAP77 FBXW7 KIF13A CLN5 UQCR10 AC012456.2 AC007663.4 WDR11 SND1 DCAF11 ZNF808 ULK2 ENSG00000233367 ENSG00000280140 PAPLN RNVU1-2A TAF10 ITPR1 TMEM63A KEAP1 ENSG00000226553
TNRC6B AC022467.1 RN7SKP190 ENSG00000229723 MIR4447 LCMT1-AS1 STK11 AL356441.1 HEATR6 STOML1 RPL7AP22 KIZ AC002456.1 GTF2H1 ENSG00000260219 AC009970.1 TWF1 EPS8 ENSG00000255921 RNA5SP493 APOBR AC007029.1 PUS1 PFKP PRAME-AS
NMNAT1 PSMC5 MANEA-DT LOC100422399 UBA52 TFDP1 PPARGC1B NAPEPLD SPOCK3 ENSG00000253394 G2E3 TTBK2 VPS35L ENSG00000265028 ENSG00000230918 CCDC146 ENSG00000228624 CAPN6 KIF9 JUP SLC39A5 AC087277.1 AC011497.1 EPC1 PRSS30P
LINC01779 ENSG00000279988 ENSG00000235785 GTF3C2 ENSG00000253422 TRIM33 REX1BD ME3 AC091045.1 LINC00639 SPACA3 AGA-DT ENTPD6 ENSG00000266202 ZNF644 SEPSECS ATF1 ROGDI RNY3 AC022167.2 ANKRD10 NUP58 AC022395.1 RPSAP16 CLDN16
TSPAN7 GALNT13 ENSG00000242759 BCL9L AC006076.1 ENSG00000236940 TRIM27 CTAGE13P MGAT4B MARCKS DLG4 ENSG00000257414 ENSG00000257287 AC120114.2 FAM86DP CDH15 MEGF6 PPFIBP1 ADPRHL1 CACTIN ENSG00000256248 LOC100128079 ZNF225 MRAS RABL6
PPP1R3G FOXP4-AS1 NAT10 LRRC63 LTBP3 ENSG00000227593 ENSG00000196826 AC106820.4 RNA5SP326 ENSG00000279799 FBXO34-AS1 ENSG00000226822 NLN AL139424.1 ENSG00000279447 EEF1AKMT1 FAHD1 RRP8 RPS10 NSDHL CR1L RPL13P10 CDK5 RASSF8 LINC02149
JAK2 ZSCAN26 AC018450.1 EGR2 AL353052.2 BCL2 DANCR TEDC2 COMMD4 TMEM86B SRP9 LINC01132 ENSG00000252139 AC006157.1 ENSG00000225008 EXOC3L1 ACAD10 LINC01115 TNFSF12 BTBD9 ENSG00000213711 RPS6KA2 TBCA CRTC1 L3MBTL2
ENSG00000281873 HMCES INTS1 KIAA1328 RGS22 FKBP15 GSTZ1 AAGAB IFT27 ENSG00000273106 PUS10 FANCD2 PARVB ITGA11 LOC124902847 ETNK1 ENSG00000279733 ABCC13 LRRC25 MIIP AC008608.2 OR52N2 KPNA4 LOC124900291 ARHGAP4
ELOVL2 NVL EEF1DP5 ITM2C MIR3189 RPL4 TIAL1P1 TTC38 TOP2A STMN3 AL160006.1 AC008897.2 CXCL2 RNF8 UBXN10 LOC105370777 ENSG00000271025 SLC16A7 ENSG00000266155 PCDHB3 TCFL5 RN7SL413P SETD5 USP16 MED6
ARFGEF1 C10orf113 C14orf132 BRPF1 PSME1 TIMMDC1 PPP1R2 C5orf63 POP7 EPB41L5 ATP5MJ MMADHC MIR548AU POFUT1 ENSG00000236347 NCR3LG1 MRTFB TOR1B HYI MIR383 JDP2 ARID5A ENSG00000278039 DDX19A-DT SLC46A3
MAP3K7CL PCNX2 LRFN3 ENSG00000226856 ADAMTS2 WDR45B ENSG00000150526 KDM1B SACS AC034245.1 ENSG00000270705 KBTBD6 DBIL5P RO60 Metazoa_SRP RAC2 TM9SF4 IGHV3-22 IGF2BP3 ENSG00000246263 TMEM63C C3 H2AC16 ENSG00000272172 AC004832.4
DMXL1 ENSG00000251396 HID1 SETD9 ZNF740 RN7SL629P PEX26 CCDC175 ISY1-RAB43 HMGN4 GNGT2 ENSG00000225779 BORCS5 AC113146.1 ENSG00000274173 DDC C8orf33 RNU6-724P TTYH2 NEAT1 LOC124905266 ATP5IF1 AC011495.2 CAB39 UST
ENSG00000229928 AC016738.1 ENSG00000253374 ARID3C ENSG00000229608 CPNE1 ENSG00000228791 RNU6-482P LOC105374971 LIG1 LINC02985 COL27A1 HNF4G MRM3 JAK1 ENSG00000283155 ENSG00000260729 AL390860.1 KLHL36 LOC124900332 AC125494.2 TYRO3 H1-2 NUCB1-AS1 LINC02583
ENSG00000279878 ENSG00000233225 C21orf58 TAF6L HSPB1 DUSP7 CRELD2 IFT122 KCNK5 DOCK3 MIR142HG IQGAP3 LINC02614 TASP1 AL590723.1 DLAT TBCC ZSWIM6 SNRPD3 NDUFB5 AC079801.1 MTBP MARS1 PPIL2 SIRT4
ENSG00000257512 MBL1P ENSG00000279306 POLR2J2 MIR22HG ENSG00000283620 ENSG00000279704 ENO1-AS1 AHCYP7 CUL1 MRPL28 NFKBIB INTS4P1 ENSG00000236008 ENSG00000276678 RAB4B MAP1LC3B2 SPINT1-AS1 RDH10 TRBV11-2 AD000671.3 LOC124900205 XKR5 ZBTB41 AC093152.1
MAGOH PRKCSH ARPC5L CEP104 ZNF114 NCBP3 SEC23A-AS1 ARHGAP19 RABGAP1L-DT MAP4 ENSG00000273234 PRR15 SARM1 TCP11L1 ZDHHC8 ENSG00000214807 ENSG00000275645 RBBP7 ZNF639 TCF20 GPSM2 UMODL1 ENSG00000271538 H3P33 ENSG00000234775
ENSG00000266907 FAM162A RALGAPA1 ENSG00000197536 KCNC2 MCHR1 LDLRAP1 ZCRB1 FSIP1 ARHGAP31 ENSG00000262420 UPF2 LHX2 ATF5 RN7SL198P MED30 AL034349.1 EPS15 LENG8-AS1 FEZ2 LINC02764 DRC3 CRABP2 ST13P4 TMEM232
ENSG00000213740 PPP1R12C LOC105372424 NPY6R MAD2L1 SKIDA1 ENSG00000262304 LRIG3-DT NLGN1 CASKIN2 RFXAP TCEANC TSC22D1-AS1 RFC5 PCNX4-DT UROS ZNF441 ENSG00000256500 NUP54 ENSG00000244585 CALU ENTREP2 EMX1 ENSG00000271576 RAB33B-AS1
GSTM3 RNU6-876P AC091133.3 AL158847.1 ENSG00000261884 ENSG00000226038 SPNS3 TTN EMC8 MLF2 ENSG00000269321 FBN1 AGBL4-IT1 BTBD7 ENSG00000253273 MIR132 ACVR1B RNU6-1115P ENSG00000236658 ARHGEF10 ENSG00000256028 NWD1 ZNF892 LARP4B ENSG00000263648
LAMTOR1 FAM135A-AS1 ACP5 MAP4K3 UGCG TGFBRAP1 RNA5SP155 CAB39L ARRB1 NCOA5LP CROT ZZEF1 CHMP1B LINC00560 IFT88 AMBN MIR4479 OGFRL1 DNAH11 MTA3 ENSG00000265916 NRIP3-DT UBE2R2 AC099518.6 NEO1
SFXN4 ANAPC1 MTOR THAP9-AS1 CLUHP3 AC010632.1 DCAF5 ENSG00000255502 TSLIG3B AC093249.2 FAM86MP DDR2 ITPR2 ALS2 PTGER4 PIGM MIR3135B ZC3H11A BICRAL SNORA3A MBNL2 STAR AC112907.1 DDAH2 LRRC47
CAPZA1 AC113361.1 APPBP2 ENSG00000258465 ENSG00000253227 DNAJC12 ADGRL1 ENSG00000247317 ENSG00000246334 PRPF40B MBLAC1 LOC124905067 ENSG00000227625 ENSG00000271779 SEMA4F HMGA1 ENSG00000203441 ENSG00000236153 EFCAB14-AS1 SEL1L GPR176-DT ZNF213-AS1 IGKV1-9 MGC16275 ZNF112
ZNF12 ENSG00000213310 ZNF69 COXFA4 MIR1203 USP43 MIR4458HG CYP1B1-AS1 PDE3B MAU2 ENSG00000261725 STK4-DT IDH3G ENSG00000267314 AC016526.4 LYRM4 IL36A PHTF2 ENSG00000270516 ZNF583 IQCC POU6F1 MEIOC THAP11 LAPTM4A
GDF9 ENSG00000225947 ENSG00000279069 ENSG00000253799 TMEM102 AL118522.1 OXNAD1 CHP1 ZNF451 SRSF4 ASCC3 EXTL2 HDHD2 RXRB EXOSC4 CORO6 CRTAP ENPP3 RN7SKP259 IKBKG C2orf15 CCSAP TRMT1L HK3 DENND1B
TENT5B ENSG00000227813 LINC02610 GUSB RNA5SP470 MYL3 RTRAF SELENOP SLIT3 IL11RA FNIP2 RPL27A SERGEF ANP32D LOC124904890 NSUN6 CCDC50 ZNF274 CPEB4 TSPAN3 RN7SL547P HOOK3 DDX51 AL031595.3 SFI1
RNA5SP490 SNRPB2 LINC00970 CCNH ARHGEF1 AL359397.1 ENSG00000279650 PLCE1-AS1 HMGB1 AC132938.2 RFXANK MIRLET7I ZHX1-C8orf76 RN7SL657P ENSG00000278144 ZNF79 ATP2C2 AMPD2 USP38-DT ENSG00000280375 SCPEP1 ATG4C AC022364.1 PHGR1 BCL2L13
ABHD8 LINC02982 CTB-1I21.1 ENSG00000264644 AC233280.1 ZDHHC16 ZNF460-AS1 LOC105370061 ENSG00000253707 MAP3K11 PRSS54 FNDC3B ENSG00000262728 ERLNC1 AC069234.1 ENSG00000279982 ENSG00000279814 TENM3 RPS2P50 ENSG00000281192 ENSG00000197099 LTV1 NANOS3 U2SURP-AS1 BBS7-DT
PROM1 FLRT2-AS1 RPS7P6 KIF1B SOCS1 TMEM38B ESCO2 ATP5PF USP6NL ZNF891 DOC2A SMPD4BP GHRLOS C16orf86 MEGF8 GRK2 ARHGEF25 SGMS2 UBAP2 AC074286.1 CPAP AC007922.1 ENSG00000272865 ENSG00000250984 LINC00520
NIT1 FLAD1 TICRR HYCC2 REG4 THEM5 SPIN2B GRIK3 DPM2 FAM120C ZNF580 P3H1 TMX4 AP000959.1 POMGNT2 HMGN1 AP003068.3 ADGB NECAB1 ENSG00000235044 ENSG00000249069 EIF4E1B PYGO1 ENSG00000197254 LINC01505
BCL10 BATF2 ENSG00000259231 ENSG00000181222 TPD52 CLN3 DMTF1-AS1 CD2BP2 RNU6-774P ENSG00000251822 LINC01989 AP003086.1 COQ10A TMEM45B ENSG00000259685 NDUFAF5 NPR3 GNB4 ENSG00000229016 LINC01433 ATP6V1A TCF25 WDR70 NMD3 AC245060.5
LINC02052 LSM5 CST3 PCNA LRRC37A16P AC010737.1 AC006238.1 ENSG00000224157 AAR2 PCSK6 SLC29A1 GYG1 LRATD1 OAZ1 LOC124903931 ENTPD2 GGACT TTC7B-AS2 CAPN14 COQ2 FANCL RN7SL311P ANAPC16 CFLAR-AS1 RUVBL2
MIR4488 ZNF281 SUMO3 ENSG00000257477 SPTY2D1 EIF3H RRP9 ENSG00000256950 LINC03099 ENSG00000270775 STX4 MTR NEDD9 DUSP3 LOC100420336 LIN7B LINC01031 NUP160 TMEM269 MIR124-2HG SANBR ENSG00000240666 AL731684.1 TMPRSS11F USP47
TGM5 ENSG00000280390 GMEB2 LGR4 ENSG00000256966 CFAP263 UBL7 FDPSP4 ENAH SEC61G-DT AP005273.1 SIRT5 BOC PSMG3-AS1 ITGA2 FAM76B ENSG00000280050 PPM1F VARS1 AC009127.1 ETFDH ARSG DUT HILPDA NR5A2
IRF7 ZNF571-AS1 RTCA PLEC ENSG00000251526 MAN2C1 SELPLG SNORA4 ZNF273 SMC5 VIPR1 BTK TRHDE C1orf185 ENSG00000279283 GINM1 ENSG00000226499 SLC25A1 ENSG00000233720 RNPEP IFT56 RNF149 PRKCA GAPDHP22 PLA2G15
EPB41L1 AC063976.1 ACSM3 TRAF4 SKP2 QRFP TILRLS HDAC7 TIGD4 LINC01144 BDKRB1 GIPC3 TIMM17A SMC1B LOC105377329 EGR4 GTF2H5 TUBAP11 NAP1L1 PPBP AC069234.4 C6orf62 JOSD1 CAMKK1 TRPM4
NR1D2 RP9 ENSG00000270954 UBAP2L SPRED1 TECR ENSG00000260173 NEUROG2-AS1 ZNF317 SNHG15 STRBP ENSG00000270258 CFAP36 FBXL6 LSG1 TUBB2A CLASP1 LINC02824 AC023389.1 HSD17B12 LUC7L2 SNORD12B ENSG00000239503 BNC2 TPRN
HERPUD1 CRB1 TM2D3 AC092325.1 MELTF TIRAP-AS1 RPL7AP21 NME6 NEK11 KLF14 CNOT11 ANAPC13 NTN4 TMEM106C ZNF383 PPP1R35-AS1 ALG6 UBE2S SPICE1 ENSG00000261595 ENSG00000231643 ENSG00000259522 HAUS5-DT NKAP AC104564.2
IFI27L2 ENSG00000264070 LOC101928940 SPDL1 AKAP2 AC022144.1 AVIL RAB40C SMARCAL1 CLK2 MIR155HG AXDND1 PES1P1 ENSG00000250698 CLK1 ANXA3 HAGLR DTX4 CNKSR1 BRIX1 LEF1-AS1 GEM NDUFAF1 ENSG00000230710 ENSG00000251455
ZNF420 CRTC2 ENSG00000250684 CXCL8 COG6 IL2 GATC AC103858.2 MICOS13 NENF ARMCX4 NME7 KCNH3 FCGRT LINC02363 ENSG00000256293 ENSG00000279946 SLC25A11 PSMA4 ENSG00000249085 UFSP1 HMGN2 ENSG00000273472 ENSG00000250508 ROR2
ADARB1 CCZ1B NUP188 RNU4-22P AC091814.1 CLEC2L WBP11 MCU ENSG00000232202 ENSG00000139323 ENSG00000243518 THSD4 LINC00939 TMED1 MIR3160-1 RNU6-61P NAV3 AC092295.1 PTPRZ1 ATP4A ENSG00000274606 LOC124900439 DYNAP ACTN4 RNU6-1179P
IRF2 ENSG00000272269 NBR2 NDUFA5P3 TOPAZ1 FAXDC2 MAPKAPK5-AS1 ASTE1 SLC39A14 ENSG00000218748 UBE2V1 ENSG00000227532 AC092802.2 ENSG00000254860 CD24 MESP1 TIPE3 SNHG11 DPP9-AS1 RPGRIP1 WDR53 PTMA AC073842.2 ANKEF1 ZNF180
LINC02154 GOLGA8M ENSG00000249209 PMF1-BGLAP MIR9-1 NOC2L ENSG00000240974 RSF1 AL157938.2 ITSN2 ZNF239 PRPF31 PTPN20 ENSG00000234350 AC084871.1 ENSG00000227110 RNU7-26P LINC00620 ENSG00000228952 PARPBP AL137060.3 C8orf88 CRACR2A NPM2 BPNT1
THUMPD3 NUP214 ENSG00000275634 RAB33B POU2F1 GYPE ZNF879 H2AC9P AL592166.1 SAMM50 EXOSC10 SCARNA18B DESI1 ENSG00000258457 PROKR1 SNORA16B DBNDD2 ENSG00000248302 RECQL LINC02168 TAF9B LAMTOR4 ENSG00000258881 MIR365A SNORA57
AC144836.1 TMEM41B SLC68A1 RN7SL738P CHMP5 AIMP1 FEM1C ENSG00000271129 KLHL22 DNAAF4 PTK7 GCNT2 AC007405.3 PRDX4 ENSG00000259677 AL157831.2 AC008750.5 ZNF66 MPDZ ENSG00000245958 PRKCI AC010326.3 GSTO1 WNK3 NDRG3
KPNA3 ENSG00000271707 NTF4 DTYMK EEFSEC TRIT1 ENSG00000256591 LINC01287 SPTLC1 TMUB2 PFKP-DT RPS9 ENSG00000205794 RCE1 GPR199P ENSG00000249372 LOC101927609 MED28 HYPK ENSG00000276805 ORAI1 AC005618.1 MIR3945HG PCGF3 WASF2
CLINT1 ADAM28 LOC645967 CMAHP GGH MAFF RPS2P6 AIDAP2 MRPL3 BACE2 EVA1B LOXL1-AS1 SNORD3P1 ENSG00000255507 ENSG00000237601 SLC4A3 ENSG00000248993 LRATD2 FRS2 MPPED2 PHYHIP SF3A1 SUOX MFGE8 RPS16
RNF40 PPBPP2 ZNF765 AKT1 TADA2A HS2ST1 COL1A1 NCOA2 XPC METTL13 SRSF3 AL121988.1 ENSG00000229497 GNA11 BDP1 NUDT16 SIGIRR MYCL ENSG00000253819 EXOSC1 DOHH ZNF316 TUBA1B EIF3F ZNF606
NAF1 SIN3A POLR3D RBM12B-DT C3orf80 PMEL PRAME SOX8 MS4A3 TMEM248 ENSG00000225193 SIDT1 NDUFS2 ENSG00000269749 TRAIP DZIP1L TZMP1 IDS LINC02017 RNU6-107P RPL23 DNAH14 RCC1L VAMP1 LRRC39
LOC100287539 CYP2U1 ENSG00000217801 FBXL19-AS1 SEMA6A-AS2 ENSG00000273025 LNPK LOC105372969 GPR107 RASSF8-AS1 ENSG00000227776 AC136628.1 CTHRC1 COPS5 ATP5MG HECTD1 RN7SL577P TRAJ30 NDUFS4 ENSG00000280154 ENSG00000235848 DRG2 FLNC PPIA MBNL1-AS1
ENSG00000283411 TRANK1 DNAAF5 ANKRD49 SCGN CCL3L3 ENSG00000283580 CEACAMP9 ENSG00000124224 WIPI1 PEF1 VN1R46P AP001178.1 ZNF397 TNIP2 ACOT13 CDC16 ENSG00000273272 UBXN8 ZNF211 ANKRD36BP2 HNRNPH1P1 IL12B NEK2-DT MASCRNA
RHOXF1P1 GP1BA ZNF512B STAU2 MOCOS ENSG00000214975 ZNF20 JADE1 AC009133.3 C4orf33 ATP10B SLC30A8 ZNF592 PPM1N ENSG00000163156 UBE2F ZNF519 RNA5S12 PRKACB ZNF500 VKORC1 ENSG00000251489 ENSG00000260571 SNX11 CLIC3
MYRF CDKL4 CYCSP55 MAOA RCN3 TMCC2 CFAP95-DT CIITA MIR223HG ENSG00000177738 HAMP ANKLE1 TLN2 CASP3 TP53RK INTS5 NOP10 METTL14 TXNDC11 ENSG00000257379 NRK TEX35 HDHD5-AS1 MIR374A MIR4633
CPEB2-DT MYO1H SOX12 RGS5 AL365205.3 AC132872.2 ATP5MC1 OR2V2 ZCCHC2 DNAJC25 MALT1-AS1 AC125494.3 TCF24 ENTREP1 SRP14-DT TRNT1 LOC101928014 HOXB-AS4 TRIP11 TMEM14B-DT PEX19 ENSG00000237285 SEMA6B SIPA1L3 EXOSC9
ENSG00000257818 NDUFS3 CSPP1 ENSG00000273291 LOC100128993 URB2 DNAJC3 MIR130AHG RNVU1-6 ENSG00000242527 IQSEC3P3 H3C10 LOC124906346 SPTSSB ENSG00000258790 FLVCR2 ENSG00000218180 ENSG00000224467 ENTPD7 RPL36A CAPNS1 FHAD1 VN1R31P ARID4B IMP3
DYRK4 CDK16 NCBP2AS2 ZC3H13 PTAR1 C12orf43 EMC7 PBX3 RPS7P8 ENSG00000272081 PIN4 TRIR JAGN1 SHF RSPH1 MIR4428 SMIM14-DT MIR1265 ENSG00000231840 FKBP2 ERAL1 PRKCQ-AS1 ABO TAF4 H1-4
AP002433.1 QDPR ARID3A DELE1 TACR2 ENSG00000273677 PIK3CA TRIM9 EFCAB5 MIR3667HG CCDC102B AC005609.5 RAB30 MTND6P6 ENSG00000229127 EFNA2 RNVU1-3 GPR87 ENSG00000257718 ENKD1 AL023806.1 AHDC1 AKAP10 RNU6-1039P CRAMP1
PPM1G TRIP6 WNK2 MPHOSPH10 MLF1 GNPNAT1 RNF5 ATP6V1G2-DDX39B PARP12 VWA5A RPL31P19 ZNF490 ENSG00000224666 CPEB1-AS1 CARD19 KIF18B FBXO33 GPR176 MIR5690 RNU6-1216P AGFG1 VN1R18P ALMS1 MED19 PHLDB2
PRSS23 RRN3P1 TOX2 PPP1R37 DRAXIN LOC100420430 ZNF133 EPCAM THBS3 CALB1 CSNK1A1 AC006946.3 ENSG00000229294 ENSG00000277108 AL136114.1 GOLT1B RNA5SP276 SRCAP ENSG00000256994 ENSG00000259354 DPEP2 FOXP4 TEAD1 CXXC1 AC027031.2
ENSG00000267282 TEAD4 B4GALT3 ENSG00000255427 MTHFD2 ZSCAN16-AS1 RPL21P54 FLJ13224 ABCG8 TVP23CP1 H2BC9 MIR4679-2 TMEM54 AC010245.2 CDC123 CDYL-AS1 MTND5P24 AC254633.1 HPS3 PRRG2 HAPLN2 ART4 KRT26 HGS SLC25A5P1
IQSEC1 AL162171.3 CNIH4 ENSG00000272205 AIM2 MIR4728 PPP2R3B RNA5SP236 CDR2-DT TMEM127 DGKZ PAPPA2 RN7SL370P CNTROB FCRL3-AS1 THAP5 AC004241.4 C22orf39 C1orf50 SPX ACVR2B-AS1 TRMT61B LIN37 IGSF11-AS1 PTPN2
IFI30 MBD3L1 LOC102723413 BCDIN3D ENSG00000278678 APLNR BLTP3B-DT MYLK3 AL009181.1 KLHL27 LOC100421465 TIMCC FBXO44 PTTG2 C19orf48P HES5 CENPL STRADB ENSG00000255141 KCNK17 ENSG00000268889 ZNF582 LINC02912 CCDC89 ARHGAP12
FAM47E CD81-AS1 PPFIA3 BRF1 ACTR10 RNU6-1031P ZNF277-AS1 SOX6 ACKR2 COX20 LUCAT1 AL031283.3 AL353803.4 NAGLU ENSG00000237945 ARHGAP28 TMEM72-AS1 SMAP2 RN7SL496P HECTD3 TOE1 LINC02476 PCDHA2 ENSG00000231584 SMAD1
KARS1 UXS1 DUSP16 SCAF11 B3GALT1 PRELID3BP5 RPL27 PRDM10 MIR3921 EEF2 AC027644.3 ENSG00000258785 SDHAP3 COXFA4L3 ENSG00000176912 BAZ2A SF1 ANKRD54 SORL1 CFAP206 SPG11 ZNF571 STAT1 GPR63 PPT2-EGFL8
SCGB1D4 COL6A1 NBEAL1 BUD23 LOC100506474 OR5AN2P SCRN1 AL355001.2 LINC01260 SLC2A5 ZNF572 TOP3A ST6GALNAC2 SH3RF1 AL359710.1 PPP1R42 AL139230.1 SELENOK ANO2 LOC101927018 AL138916.2 TFB2M MOSMO CCNO LINC02862
ZC3H8 HNRNPUL2-BSCL2 ENSG00000261549 EXOG SMAP1 POPDC1 FRG1HP CETN3-AS1 ECHS1 IQUB IL6ST-DT CD28 PIERCE1 ZNF45 TMEM255B SLC7A7 NPEPPS GAS6-DT AHSA2P MINDY2-DT LINC02927 AC107976.1 ZNF182 HPF1 ZBTB16
RAB3B ENSG00000235354 ENSG00000223473 RPS29P20 CNIH3 KICS2 FKBP8 ANKRD33B CDC37L1-DT SLC34A1 CRLS1 SERTAD4 PRXL2B RPL27P8 AL157400.4 STK11IP COCH-AS1 AP001107.5 LSP1 MTA1-DT MTCYBP18 ENSG00000230084 AC127024.2 ALKBH4 FOXM1
CAMLG DPY19L4 DNAH2 C1orf198 RNA5SP120 ENSG00000249311 RBSN LRRC24 IFT38 ENSG00000253552 OTUD1 TRGJP2 AC009950.1 TBC1D10A ENSG00000231585 G0S2 ATG4B ZNG1A ENSG00000279692 TOB1 UCK1 GALNT14 DAP3 BRSK2 AP000470.1
ENSG00000213160 TTLL7 CDHR3 CSGALNACT1-AS1 NEMP1 MIR548S RABEP1 PPP1R8 ZNF326 CREBRF EPM2AIP1 AC018358.1 AC024267.6 UFSP2 MTCO2P20 TPM3 ASL BCL2L2-PABPN1 ENSG00000251537 CCDC28A SMIM30 AGER LINC02901 GATA1 PHAX
PISD LAD1 ENSG00000199906 UFL1 CCNE1 ABHD17A ENSG00000275084 TACC3 RPL34-DT CLPSL1 ENSG00000267239 MIR9-1HG CHCHD7 ARFRP1 PARP4 TTC41P ENSG00000253853 PRELID2 TIGAR FNBP1L CCDC183 DNAJC30 APOA1 ATP5MK KANK2
NIPAL3 CYREN SLC27A1 ANGPT1 ECH1 ENSG00000274414 IER3IP1 ENSG00000115239 NTRK2 SAMD3 MARCHF10 AL596094.1 ALPK2-AS1 MRPL21 RNU1-44P CHAF1B ZNF329 ENSG00000271064 BRD3 ENSG00000253618 NUP210L PDCD6 ZNF778 SLC41A1 CD9
SYTL1 SNHG10 ENSG00000279809 AP006287.2 AP000821.1 ENSG00000250995 ENSG00000249888 GPER1 SLC9A5 AC079760.1 C5orf15 GLYATL2 AL008635.1 SIMC1 EFHC1 TRIM31 TAF2 DLX2 ENSG00000277013 PPIAP17 LRP4-AS1 MRPS26 ENSG00000214347 GRK3 TXLNG
ENSG00000264164 EXD2 AC025162.2 RABEP2 COLEC10 DEPDC7 TAF1B LINC02243 PCDH9 DNAJC18 NPIPB2 ZNF609 AC008641.1 ENSG00000261067 PIK3IP1 ELF3 AL442067.2 CDC6 UBASH3A C9orf85 PYROXD1 COX8CP1 ENSG00000270255 DYNC1LI1 DUSP12
ENSG00000223478 GNG5B TUBB3 ENSG00000271018 CNTLN PHF12 AC005828.2 RGL3 RNU5A-1 UBE2Q1 ENSG00000260806 HGFAC FBXO36 OLA1 DSP ENSG00000255513 CFAP276 JAKMIP2 CHAC2 NALCN ELMOD3 MPHOSPH6 ENSG00000246203 TGOLN2 LOC107984643
RNF125 PLEKHG6 MIR5689HG FCHSD1 RFX5 KIAA0825 CXCR4 METTL27 CRK SLC25A42 ZNF23 C1QTNF9 CHMP4A CFAP44 MAPK4 LGALS7B UBE2L5 HLCS ENSG00000239569 IPO9-AS1 ENSG00000255220 RMP64 SMNDC1 CZIB-DT AGO1
EIF3J-DT PLCXD1 RNF25 MOCS2 AKR1A1 GCDH AL135787.1 RALGAPA2 AF233439.2 MED11 CLDN14 RESF1 ENSG00000243027 RTTN HUS1 AP1S2 ENSG00000271380 CD22 SNORA50C FRG1FP DCLRE1B SND1-IT1 EPHX1 RPL36A-HNRNPH2 GFI1B
RAB11B RPL36AL COL21A1 CCDC88A PHLDA2 CWF19L1 KIAA0513 SDK1 TTLL13 C2-AS1 AC010105.1 ENSG00000232518 PTPN23-DT MIR3659HG LOC101928565 TMEM165 MIR3202-1 TRAV17 UBE2M RPL37A PTK2B PLK5 LOC124900180 AL137802.2 AL031666.3
ZRANB3 ABHD10 DNPEP NCAPG2 LCDR NAIF1 GALNS ANKHD1 MLLT1 RPS4XP12 SCUBE3 GPM6A ENSG00000275406 CDKL1 DLL4 TICAM1 RPL23AP36 CNR2 ENSG00000266013 TAF9BP2 ZNF398 CYBA AL691432.2 AC051619.7 GCC2
TMEM45A HNRNPUL1 SMDT1 ZNF630 LDLR STIM1-AS1 NELL2 ANKRD11 HMG20B ARID1B NEMP2 PSMC3 CRYZL1 MTATP6P1 LCIIAR SARS1 DHX16 GCSH SLC46A1 ZNRD2 BRCA2 EXOC5 S100A11 DBN1 TRAM2
BX323046.1 MBOAT7 RNU6-205P MC5R CLP1 LRRC8D ENSG00000201533 CTNNAL1 CD320 KRT27 ENSG00000224518 NUP155 SRGAP3 AP4E1 TMEM161A SPATA17 ENSG00000237251 TUBE1 ENSG00000278862 ENSG00000279601 AC108868.2 ENSG00000248238 UVSSA DOT1L HLX
FKBP1A PTH2 LMF2 RN7SL708P ENSG00000250968 LINC02863 ENSG00000231881 HHLA2 LY6G5C MATN3 ENSG00000250027 ENSG00000260702 FANCA TERB2 ZFR2 ENSG00000225960 CDC14A CLDN12 AL157955.1 TENT5C TMEM182 OSBPL5 DNAJC9 LINC02633 RN7SL75P
CRYZ ASH1L MSRB1 MIR17HG FRMD4B MIR3685 YPEL4 PCDHGB3 CITED1 TSPAN16 MISP3 PRMT3 DNAJC7 SNAP23 ENSG00000232879 AHNAK FKBP14 SHISA5 STAT6 TUBAP7 TTLL1-AS1 THAP8 ENSG00000230570 CSF1 TTC16
ZNF431 ZBTB20 TTLL12 RAE1 RNU6-196P SFXN1 GLYCTK LOC124902108 SLC16A9 TEDC1 GRAP2 AC018690.1 SNORA74D ENSG00000242308 AL133343.1 CCDC57 AEBP2 AC112220.2 ENSG00000275515 AC006115.1 RNA5SP351 MYO1A SMG7 VSIG1 DMBX1
MIR124-1HG MRFAP1 ENSG00000267737 ENSG00000212541 LIMCH1 ENSG00000262678 UBOX5 FKBP1B TSSK2 LSM6 EMG1 SNRPG ENSG00000228288 AC099753.1 ENSG00000253217 TRO HIGD2B KIAA0586 PLAUR AVP ZNF529 ENSG00000258536 ZNF267 CD96 MON2
AC090409.1 PON3 PNISR ADD3-AS1 RNA5SP532 ENSG00000213443 TOMM20L PDLIM5 TLR7 ENSG00000261882 GTF2H3 SEMA5A UBE2E1 CIB2 APBA2 ENSG00000275559 IPO9 SNHG4 MKRN1 ST18 KCNB2 EMBP1 CAND1 CACNA2D1 HOXA11-AS
ANKRD17 BMP6 NDUFA10 MC1R TWNK SFTA2 TMEM217 MIR4276 OTUD7A ENSG00000279212 ENSG00000279257 TXNL4A BAIAP2-DT CDKN1B GUF1 ENSG00000259755 DNER BCAN-AS2 ENSG00000229093 NEK8 CAPG LNC-LBCS ENSG00000220745 PRRT1 MIR302D
EIF1 SLC26A6 RSAD2 ENSG00000271560 RAP1B IL3RA ENSG00000259434 RAB3A ECT2L ENSG00000232756 RNU7-63P AC078850.2 ENSG00000280403 BCOR DNAJB6 LOC100288637 STYXL1 LTN1 TMC8 ENSG00000225940 EPRS1 CLEC1B RSPH4A EBP TBC1D31
LRRC61 DOCK9 TTLL6 ZNF284 HAVCR2 AP2B1 ZBTB9 MIR4690 CD33 ABCA7 AP006623.1 POLR2D FBXL5 AL138820.1 GGA1 ARC GSTO2 USF1 NAXD-AS1 PIK3CD-AS2 ENSG00000261002 OSGEPL1-AS1 AC100847.1 FDFT1 SNORD110
ACADM GPC1-AS1 ENSG00000279227 EXD3 WWTR1 STAMBPL1 MSH4 ENSG00000278330 UNC5CL RPL39L BUD13-DT AIFM1 MAB21L3 HHIP ENSG00000261604 NOD2 AP1B1 ZSCAN5A LRRC3-DT GIGYF2 LTF DEGS1 NSMF MANEALP1 ATP6AP1-DT
RHAG ERP29 SNHG19 ENSG00000120709 UGT2A3 POLL AL451070.1 ENSG00000212528 MTND4P24 SEC61A2 NARS2 HIVEP3 TMEM74 ORC6 ADORA2A ENSG00000214796 OR1H1P ENSG00000224647 RBM3 ENSG00000259316 MIR4710 ENSG00000226355 AP000547.3 TCTN3 ENSG00000226314
ST3GAL6 ENSG00000267756 SMAD7 TTC8 MPDU1 MTND4LP1 MYOF ENSG00000183432 LOC101929609 ENSG00000280530 PTCD1 MAN1A1 STX18-AS1 GTF3C3 ADCY10P1 ENSG00000249740 TSR2 AMZ2 G6PC3 ESF1 FOXO4 BST2 BFAR RELA MLLT6
KCTD1 FRMD4A CLDN25 ZFPM1-AS1 GAB1 ENSG00000229970 DSC2 ENSG00000229155 BTN3A3 ZMYM5 AL392086.1 TFAP2A ENSG00000250636 TRIB1 GPR85 THG1L ENSG00000225918 PAK1 SLC1A4 SPACA9 MS4A4E FBXL2 TMEM74B AC011747.2 ENSG00000228175
ENSG00000254091 CALCOCO1 GTF3C1 FOXD3-AS1 BRSK1 MRLN HMGN1P32 AC124067.1 CLCN3 GADD45G TPCN2 SAP30BP RNF144A GLOD5 BLOC1S5-TXNDC5 BARHL1 MEX3A OSBPL7 NFIC TRPV3 CCDC163 GALNT4 ENSG00000266913 TRAV25 NOL11
DEDD TTC3 TNFRSF14 LOC124900452 ALDH16A1 ZFX PDPN MYO18A AC019211.1 RPL19P14 ENSG00000236741 ATP6V0E2 SCML4 C12orf57 ANKRD6 GLB1L3 ENSG00000234494 KCND2 SDC1 MMADHC-DT SPART-AS1 ENSG00000132204 ATIC PCSK1 DMAC2
ENSG00000229992 MAP7-AS1 FERMT1 CTPS2 LINC01409 PHF23 PLSCR1 TXNDC15 ENSG00000175170 SLC16A13 ENSG00000223396 ZNF331 IFT46 MTDHP1 TRIOBP ATP2B1-AS1 ABITRAM ENSG00000279594 WDR44 AC087164.1 ZNF440 AC005261.3 SLC35D1 KLK13 VPS53
DNALI1 SLIRP-OT1 AC006042.1 LINC02101 ALDH2 HELB CGB7 ATP6V1C2 PIK3C2A ENSG00000256552 TCP11L2 AC004160.1 KCNU1 RN7SKP175 UBE2W AL356488.2 PKP4 MIR4505 CNGA3 ENTR1 PPP1R7 ALKBH1 RBMS2 LINC01159 ENSG00000271500
ENSG00000267144 ZNF513 PIK3R3 AC020765.2 ENSG00000259753 ENSG00000270504 MSH3 LINC01332 IL6-AS1 SFSWAP TMEM234 TMPRSS3 ENSG00000239969 ESRRA TNS2 CCDC148 LOC105377198 SLCO1B3 INPP5A RPL21P104 VPS45 ENSG00000229931 AC022784.3 ETFB RNASEH1-DT
ATP6V0A4 RBM15 LINC01441 ADAMTSL5 AL360012.1 PDHA1 ENSG00000231034 RTEL1-TNFRSF6B AC087752.3 MIR4435-2HG ENSG00000224358 IFNAR2 SMARCC1 ICAM1 ENSG00000250600 RNF213-AS1 CNPY4 SMARCD3 HELZ SLC35E2B ENSG00000272752 AC105429.1 NPHP3 DCAF17 CLTB
LSMEM1 ZRANB2 OR52A1 ELK3 GTPBP4 RIC1 RN7SL670P SNRPGP16 ZNF587B BARX1-DT VPS4A ZNF830 ENSG00000228536 GRIA1 USP49 CTSB RNPC3 AC007785.1 KIAA1755 ABCE1P1 CDC37L1 CPE ENSG00000235058 COQ7 ICE1
ENSG00000249829 LINC01410 H3C1 SCARF2 ENSG00000224040 BTAF1 SLC7A5-AS1 HYAL2 ENSG00000120341 DGKQ MAPK8IP2 TIMM13 ST7-AS2 MPP2 TATDN3 AL161645.1 STRIP2 TMEM185B LRRCC1 ERGIC3 ESS2 CTB-30L5.1 H3C12 MIR4767 ANKS1B
DTNA LINC00863 AL133453.1 AL356019.1 PPP1R16A DGAT2-DT ELOF1 ENSG00000277035 INCA1 BRME1 AFG2A ENSG00000243440 LOC105370947 LINC01884 CGN ERFE ASTN2 ENSG00000235494 ISG20L2 LOC100130612 LOC124906712 RNU6-1263P XPOTP1 NEK5 CD207
RCC2 DLGAP3 AL117378.2 UBXN7-AS1 AL008718.2 MIR1183 LINC02400 MFN2 RNF157 CNGA1 RNU2-17P LMO1 SMPD4 AC027514.1 KIF2C ARHGEF2-AS2 SLC24A2 PRMT2IP LHX9 ENSG00000259725 AFAP1L2 FNDC3A RPL23AP82 TBC1D15 BMP4
ADRM1 PPFIA1 ENSG00000267699 ZNF653 PQBP1 MRM3P2 BAIAP2L1 LINC01210 PHF13 ENSG00000217159 AC092944.1 ENSG00000250214 PRKAB2 SNORA13 SLC25A5P5 SETBP1-DT DENND3-AS1 XRCC6 TSEN54 MTMR10 SHC1 PKD1 CYB5R3 RND1 ZNF780A
ARIH1 ENSG00000258325 MIR4441 MAP2K2 ENSG00000256377 AC084082.1 MIR3119-1 MIR6086 TMF1 DPF3 GALNT7-DT MIR4507 RAB1A SUCLG2 Z99943.1 TLK1 OR8T1P HMX3 AL133445.2 MIMS1 DDI2 RPL15P16 DAB2 SCAMP2 DDX20
ENSG00000213778 LYRM9 RNA5SP527 RDH14 APBB2 TXNRD1-AS1 RPL5P11 TNR SNHG16 ENSG00000274922 CARS1 ENSG00000273257 CEP350 SCAF8 ZNF276 RNA5SP163 TBC1D8-AS1 GNA15-DT IFI6 BRD1 GRK5-AS1 EHD3 ELP1 MALRD1 TERC
LINC02593 DNAJC24 DVL1 USP24 PMM1 TMEM273 CTSL ENSG00000242156 SGK3 AC011287.1 ENSG00000272523 TTF1 PPM1K CYP2C23P TRMT2B ENSG00000258655 ENSG00000272677 AC113615.1 AC093677.2 PRKCH TJP2 AC010733.2 ZFHX3 AC118553.1 ENSG00000230845
SERTM2 CAT ERBB3 AFF4-DT AC108673.3 TBC1D25 SEC1P BNIP3P37 LONRF1 KHK MT2A RCL1 ENSG00000281676 ENSG00000182621 SLC60A2-DT EFCAB6-DT CAPN12 RFPL2 RNF213 KIRREL3 C1orf162 ENSG00000233723 RPL36AP46 SCN3A LOC105374796
TSSK6 RPL36AP11 GRAMD1C TAOK3 ENSG00000271128 CAP1P2 MLH3 LRRC7 LINC03122 AC083864.1 AC126763.1 SCN5A CA11 UQCR11 AHNAK2 LTB4R JAML ENSG00000259712 PSTK AC093072.1 VAMP5 ZBTB17 AL162595.2 DDX6 TFRC
EPC2 RBKS SLC35B3 CSNK1G3 D2HGDH PRPF19 SLC9B2 LOC100129144 MIR5000 RN7SL471P RUNDC1 SNX24 ADTRP FTX BMS1P4 ATP6V0E2-AS1 CIP2A RANBP3 EHHADH SEL1L2 NOP35P1 UBE2G2 RNH1 BRINP3-DT TRAPPC2L
LINC00858 DDX1 NUS1 PCDHGA12 MELK ENSG00000272931 THUMPD3-AS1 ENSG00000268858 FAM171A2 NLRX1 ETV3 ARMC5 SLC38A1 DNAAF1 AL133396.2 LOC124903629 TMEM67 AHRR AMPD3 AL136131.3 VMA12 ENSG00000270729 IL6R HSPD1 ODC1
TRMO AFG3L1P BPHL NT5C3A LENG9 USO1 LINC02328 ENSG00000267744 DDX41 ENSG00000279865 ZNF460 ZFAND2A KLF2 TMEM255A ARHGEF18 ZNF230 ARHGAP27 ENSG00000253695 OGT AC067930.1 BEND5 ZFYVE26 HSPA2-AS1 H2AJ TSGA10
